tnnt1
Homo sapiens, Harmonizome dataset GeneRIF Biological Term Annotations

troponin T type 1 (skeletal, slow). This gene encodes a protein that is a subunit of troponin, which is a regulatory complex located on the thin filament of the sarcomere. This complex regulates striated muscle contraction in response to fluctuations in intracellular calcium concentration. This complex is composed of three subunits: troponin C, which binds calcium, troponin T, which binds tropomyosin, and troponin I, which is an inhibitory subunit. This protein is the slow skeletal troponin T subunit. Mutations in this gene cause nemaline myopathy type 5, also known as Amish nemaline myopathy, a neuromuscular disorder characterized by muscle weakness and rod-shaped, or nemaline, inclusions in skeletal muscle fibers which affects infants, resulting in death due to respiratory insufficiency, usually in the second year. Multiple transcript variants encoding different isoforms have been found for this gene. [provided by RefSeq, Jul 2008] (NCBI Entrez Gene Database, 7138)

Set type: biological term
Association: gene-biological term associations from literature-supported statements describing functions of genes
Measurement: association by literature curation

Genes (2):
- TNNT1 (troponin T1, slow skeletal type)
- TNNT2 (troponin T2, cardiac type)
